GO term: histone H3K4 monomethyltransferase activity
Species: Dictyostelium discoideum
Database: Gene Ontology annotations
Description: Catalysis of the reaction: L-lysyl4-[histone H3] + S-adenosyl-L-methionine = H+ + N6-methyl-L-lysyl4-[histone H3] + S-adenosyl-L-homocysteine. This reaction is the addition of a single methyl group to the unmethylated lysine residue at position 4 of histone H3, producing histone H3K4me.
Identifier: GO:0140945
Synonyms: histone H3K4 monomethylase activity; histone lysine N-monomethyltransferase activity (H3-K4 specific)
Parent terms: is a histone H3K4 methyltransferase activity
Aspect: molecular function
Evidence codes: IEA electronic annotation

Genes annotated directly (1):
- DDB_G0288227 (histone-lysine N-methyltransferase): enables, IEA
